Organism: Mus musculus
Source: miEAA, GO Annotations indirect mature

microRNAs (61):
mmu-miR-875-5p mmu-miR-1a-3p mmu-miR-669f-3p mmu-miR-3065-5p mmu-miR-370-3p mmu-miR-709 mmu-miR-103-3p mmu-miR-122-5p mmu-miR-5135 mmu-miR-34b-5p mmu-miR-466i-5p mmu-miR-1981-5p mmu-miR-335-5p mmu-miR-18a-5p mmu-miR-340-5p mmu-miR-466l-5p mmu-miR-96-3p mmu-miR-29b-3p mmu-miR-466k mmu-miR-200b-3p mmu-miR-1199-5p mmu-miR-188-5p mmu-miR-466d-5p mmu-miR-451a mmu-miR-291b-3p
mmu-miR-3089-5p mmu-miR-216b-5p mmu-miR-1971 mmu-let-7c-5p mmu-miR-449a-5p mmu-miR-17-5p mmu-miR-1195 mmu-miR-153-3p mmu-miR-16-5p mmu-miR-350-3p mmu-miR-9-5p mmu-miR-146a-5p mmu-miR-135a-5p mmu-miR-362-5p mmu-miR-297a-5p mmu-miR-144-3p mmu-miR-125a-5p mmu-miR-29a-3p mmu-miR-99b-5p mmu-miR-541-5p mmu-miR-3090-5p mmu-miR-133a-3p mmu-miR-494-3p mmu-miR-106a-5p mmu-miR-1896
mmu-miR-666-3p mmu-miR-329-3p mmu-miR-335-3p mmu-miR-1894-3p mmu-miR-346-3p mmu-miR-101b-3p mmu-miR-20a-5p mmu-miR-362-3p mmu-miR-764-5p mmu-miR-15a-5p mmu-miR-466i-3p

microRNA set: positive regulation of glycolytic process (GO:0045821)
